chondroitin sulfate binding
Sus scrofa, Gene Ontology annotations

Binding to chondroitin sulfate, a glycosaminoglycan made up of two alternating monosaccharides: D-glucuronic acid (GlcA) and N-acetyl-D-galactosamine (GalNAc).

Identifier: GO:0035374
Parent terms: is a glycosaminoglycan binding; is a sulfur compound binding
Aspect: molecular function
Evidence codes: IEA electronic annotation; ISS sequence or structural similarity

Genes annotated directly (4):
- AMBP (alpha-1-microglobulin/bikunin precursor): enables, ISS
- MDK (midkine): enables, IEA
- PTN (pleiotrophin): enables, ISS; IEA
- RTN4R (reticulon 4 receptor): enables, IEA
